Organism: Rattus norvegicus
Source: Rat Genome Database disease ontology annotations
Evidence codes: ISO sequence orthology

Genes annotated directly (7):
- Muc1 (mucin 1, cell surface associated): ISO PMID:20357691
- Zfhx3 (zinc finger homeobox 3): ISO PMID:28713972
- Hoxd9 (homeo box D9): ISO from CTD PMID:26075790
- Muc2 (mucin 2, oligomeric mucus/gel-forming): ISO PMID:12717243; ISO PMID:15048136; ISO PMID:17708554; 1 more
- Muc6 (mucin 6, oligomeric mucus/gel-forming): ISO PMID:15998373
- Muc5ac (mucin 5AC, oligomeric mucus/gel-forming): ISO PMID:17708554; ISO PMID:19954814 | disease progression, ISO PMID:10227724
- Muc4 (mucin 4, cell surface associated): severity, ISO PMID:17079945

Further genes annotated to more specific terms (3):
Kras, Stk11, Tp53

Disease: mucinous adenocarcinoma
An adenocarcinoma that derives from epithelial cells originating in glandular tissue, which produce mucin.
Identifier: DOID:3030
Synonyms: Colloid Carcinoma; colloid carcinomas; Mucinous Adenocarcinomas; Mucinous Carcinoma; mucinous carcinomas; mucin-producing adenocarcinoma
Parent terms: is a adenocarcinoma; is a Cystic, Mucinous, and Serous Neoplasms
Child terms with annotated genes: ovarian mucinous adenocarcinoma (2); cervical mucinous adenocarcinoma (1)
